Organism: Homo sapiens
Source: Harmonizome dataset Pathway Commons Protein-Protein Interactions
Set type: interacting protein
Association: protein-protein associations from low-throughput or high-throughput protein-protein interaction data
Measurement: association by data aggregation

Genes (38):
ANAPC1, ANAPC10, ANAPC11, ANAPC13, ANAPC16, ANAPC2, ANAPC4, ANAPC5, ANAPC7, AURKA, BTRC, BUB1B, C1QBP, CAMK2A, CCNB1, CDC16, CDC20, CDC23, CDC26, CDC27, CDH1, CDK1, CUL1, DECR1, DNAJA1,
ESPL1, FZR1, NUP98, PPP2R5A, PTTG1IP, RAD23A, RAE1, RPS10, TAF1, TP53, UBC, UBE4A, XRCC6

Set: PTTG1
pituitary tumor-transforming 1. The encoded protein is a homolog of yeast securin proteins, which prevent separins from promoting sister chromatid separation. It is an anaphase-promoting complex (APC) substrate that associates with a separin until activation of the APC. The gene product has transforming activity in vitro and tumorigenic activity in vivo, and the gene is highly expressed in various tumors. The gene product contains 2 PXXP motifs, which are required for its transforming and tumorigenic activities, as well as for its stimulation of basic fibroblast growth factor expression. It also contains a destruction box (D box) that is required for its degradation by the APC. The acidic C-terminal region of the encoded protein can act as a transactivation domain. The gene product is mainly a cytosolic protein, although it partially localizes in the nucleus. Three transcript variants encoding the same protein have been found for this gene. [provided by RefSeq, Sep 2013] (NCBI Entrez Gene Database, 9232)
Link: http://www.ncbi.nlm.nih.gov/gene/9232
